# alpha-actinin binding

Organism: Bos taurus
Source: Gene Ontology annotations
Aspect: molecular function
Evidence codes: IEA electronic annotation; ISS sequence or structural similarity

Binding to alpha-actinin, one of a family of proteins that cross-link F-actin as antiparallel homodimers. Alpha-actinin has a molecular mass of 93-103 KDa; at the N-terminus there are two calponin homology domains, at the C-terminus there are two EF-hands. These two domains are connected by the rod domain. This domain is formed by triple-helical spectrin repeats.

Genes annotated directly (2):
- ACTN1 (actinin alpha 1): enables, ISS
- PDLIM4 (PDZ and LIM domain 4): enables, ISS; IEA

Genes annotated directly: enables, IEA (6):
SYNPO2, XIRP2, LRRC10, PTPRT, DAG1, KCNA5

Further genes annotated to more specific terms (8):
LDB3, MYPN, NRAP, PDLIM1, PDLIM2, PDLIM3, PDLIM7, PKD2L1

Identifier: GO:0051393
Parent terms: is a actinin binding
Child terms with annotated genes: muscle alpha-actinin binding (10)
